Organism: Caenorhabditis elegans
Source: Alliance of Genome Resources disease annotations
Evidence codes: IEA electronic annotation

Associated genes (1):
- idha-1 (putative isocitrate dehydrogenase): implicated via orthology, IEA based on IDH3A (Hsa)

Disease: retinitis pigmentosa 90
A retinitis pigmentosa characterized by onset in the first decade of life of night blindness that has material basis in homozygous or compound heterozygous mutation in the IDH3A gene on chromosome 15q25.1.
Identifier: DOID:0112147
Synonyms: IDH3A-RELATED CONDITION; RP90
Parent terms: is a autosomal recessive disease; is a retinitis pigmentosa
